Organism: Homo sapiens
Source: miEAA, miRWalk GO mature

microRNAs (22):
hsa-miR-1-3p hsa-miR-122-5p hsa-miR-124-3p hsa-miR-1301-3p hsa-miR-132-3p hsa-miR-135a-5p hsa-miR-145-5p hsa-miR-146a-5p hsa-miR-16-5p hsa-miR-18a-5p hsa-miR-195-5p hsa-miR-19a-3p hsa-miR-203a-3p hsa-miR-23b-3p hsa-miR-26b-5p hsa-miR-324-3p hsa-miR-335-5p hsa-miR-34a-5p hsa-miR-375-3p hsa-miR-484 hsa-miR-615-3p hsa-miR-7-5p

microRNA set: GO0033209 tumor necrosis factor mediated signaling pathway
